# ZNF678 (zinc finger protein 678)

Organism: Homo sapiens
Source: ChEA3 tissue library, breast
Content: genes co-expressed with the factor in samples of this tissue

Co-expressed genes (300):
RP11-192M23.1, ZKSCAN5, GJA6P, RPL12P34, HMBOX1, RP11-214J9.1, RP11-810O3.2, RP11-32B5.5, RPL21P116, AC110299.5, GRAMD4P5, RBM22P13, RP11-550A9.1, CST9LP1, RP4-635A23.4, RP11-319C21.1, AHCYP3, RP11-136I14.3, RP11-346E8.1, UBE2Q2P16, RP11-241K18.2, CTD-2017C7.3, ZNF33CP, AC013470.6, RP1-37E16.12,
SNRPCP1, CDY1, GABRB2, UBE2Q2P1, IGHV1-14, AC092651.1, TEX11, RP11-256K7.1, RP1-153P14.3, GDAP1L1, GNL3, RP6-43L17.1, CAV2, WASHC2FP, RP11-328C8.2, HMGB1P20, MRPL49P1, GAPDHP75, UBQLN4P2, GIMD1, RP11-144G6.13, RSU1P2, PROX2, SYDE2, AL031664.1,
KRTAP24-1, AC125232.1, SHCBP1L, RMND5A, TSACC, AC098828.3, USP47, TIPE1, COX7A2P2, RP11-713H12.1, ZNF273, CTD-2290C23.1, REC8, EEPD1, RP11-475E11.2, BTN3A1, ZNF652P1, CYP4F25P, ZNF649, MRPS31P5, ZNF540, TFAMP2, ZNF680P1, POC1B, IL2RA,
AC007238.1, SHISAL2B, SERPINE3, PLEKHM3, RPL34P34, PDZD9, OR4E1, LINC00933, RPL7AP11, RPL21P13, RPL7AP58, TENT5C, RP11-144L1.8, RPL23AP19, RP11-771F20.1, ANAPC1, RPL7AP4, RP11-90O23.1, AC004938.5, ODAD4, C1orf141, ZNF782, RP11-166B14.1, PABPC1P5, DPRXP1,
DNAJB7, MRGPRX1, RPL31P28, RP11-428L21.2, SLC8B1, SEPTIN7P7, AC006499.2, ZNF730, RPL3P10, ZCCHC2, GAPDHP28, RP11-242C24.2, RP11-696L21.2, CTD-2542C24.2, TMPRSS7, NDUFAF1, EEF1B2P1, VPS28, RFTN1P1, RPL3P8, DRC5, CLUHP11, CTD-3018O17.6, AC019129.1, HSP90AA2P,
RPL3P13, GCFC2, RPL9P3, IMPG2, RP11-959F10.5, FAM227A, SNRNP48, RPS2P44, ZNF728, KRT32, RP3-453I5.2, MTPAP, SEPTIN7P6, RP11-346D6.4, FSCN1P1, ICAM3, IDSP1, RPL7AP30, FCRL3, BATF, C4orf33, TBCK, CTD-2158P22.1, ZNF254, KRR1,
CCDC160, DUTP2, AC007679.1, RPL36AP51, DNAJB14, MED6, CEP350, SUMO2P20, LYN, RP11-115L11.1, TEFM, UCP3, ZNF781, RPL7AP26, PLA2G7, IGLL3P, RPL3P3, GRID1, RPL9P32, TSSK3, NARS1, TSC22D2, ZNF717, TBX6, RP11-10F11.2,
WBP2NL, AC004129.9, FGFR1OP2P1, AMYP1, GS1-393G12.13, RP11-15H20.8, HSPD1P2, RPL3P12, RP1L1, CSRNP1, RP11-77K12.7, RPL7AP71, PABPC1P3, RP11-561N12.2, GAPDHP20, ZNF433, EEF1B2P3, MAP3K2, TWF2, HAPSTR1, MPHOSPH9, ZMYM5, CTA-215D11.4, RPL7AP14, RP13-15M17.1,
FDPSP7, ZRANB3, BTAF1, PABPC1P7, ZBTB39, IWS1, RP11-45H22.1, EXOC8, FUBP1, CYTH1, ZC3H14, RP11-392P7.1, RO60, ZBED6, ZNF451, GUSBP5, INTS7, RPL9P18, HNRNPH1P1, MPHOSPH10, RPL9P30, KB-67B5.12, CYP3A43, TMEM150B, ZNF148,
ZBTB24, TLR3, GAPDHP70, BRAP, ATAD2B, DBF4B, HSP90AA4P, PABPC3, ALMS1, LEMD3, ZFAND2B, ZNF724, EEF1A1P13, RORA, PABPC1P4, ZBTB41, RPS2P35, MGA, DOCK7, RBKS, ACTR3BP2, SP4, PEBP1P2, AC092881.1, RPL9P28,
KIF19, PAPOLG, GPR21, DSG4, ZNF141, GAPDHP32, RPL29P25, ZNF12, RP11-288H12.3, DNAH14, GMEB1, AP000343.1, RIF1, LRRC10, RPL17P33, PSMC6, RP11-16L9.1, USP37, TMEM170A, C12orf60, ZBTB37, NDUFB4P11, TCEANC, ZNF107, GLYCTK,
EAPP, ELF2, LIN54, PAPOLA, PABPC1P2, CPO, RP6-22P16.1, IGHVII-23-1, PUS7L, EXOC6, BRCA2, RP11-280O24.3, DNAJC5B, RP3-347M6.1, ZNF260, TTC5, PTPN4, TNIP3, RBM12B, ARID2, GAPDHP39, GPX6, CTDSPL2, BLOC1S4, GEN1
